dorsomedial papilla
Drosophila melanogaster, FlyBase phenotype annotations (phenotypic class, or the anatomical structure affected)

Papilla of the dorsolateral group of the terminal organ, on the head of the embryo/larva. It is located more medially than the dorsolateral papilla and the spot sensillum of the dorsolateral group. This sensillum is innervated by three dendrites, from gustatory receptor neuron B1, B2 and B3 (Rist and Thum, 2017).

Identifier: FBbt:00002644
Synonyms: DMP of MxSO; dorso-medial papilla; papilla of dorso-lateral group of terminal organ; Pdo
Parent terms: is a dorso-lateral group terminal organ sensillum; is a campaniform sensillum

Genes whose perturbation gives this phenotype (3):
- ems (empty spiracles): ems<3> PMID:7915837; ems<3> PMID:28306063
- oc (ocelliless): oc<hs.PR> PMID:9676197; oc<hs.PR> (ectopic) PMID:9676197
- ss (spineless): ss<D115.7> PMID:9573046
